Organism: Homo sapiens
Source: Enrichr library Rummagene kinases
Set type: gene sets mined from supplementary tables of open-access papers
Resource: https://rummagene.com/

Genes (57):
MCM6, MDH1, MCTP1, MCMBP, MATN3, MCTP2, MBIP, MCM4, MCM9, MBD1, MDH2, MDK, MCCC1, MBD6, MCC, MCFD2, MDGA1, MDM2, MCM3, MCRS1, MBP, SAXO6, MCOLN3, MAZ, MBTPS1,
MDM4, MAX, MCTS1, MAU2, MBNL2, MCM3AP, MCF2L, MBD2, MCM2, MBLAC1, MDN1, MBOAT2, ME2, MBD4, MBNL3, MCOLN1, MDC1, ME1, MCEE, MBNL1, MCM10, MBD3, MCUR1, MCPH1, MC1R,
MATN2, MCAT, MCL1, MAVS, MCU, MBOAT7, MCM7

Gene set: PMC10350897-j biol-2022-0528-S1.pdf-95-MATK MATK
Study: PMC10350897
